# PL45_PANCREAS

Organism: Homo sapiens
Source: Harmonizome dataset CCLE Cell Line Proteomics
Set type: cell line
Association: gene-cell line associations by differential expression of genes across cell lines
Measurement: protein expression by mass spectrometry

Pancreatic Adenocarcinoma cell line (Cancer Cell Line Encyclopedia)

Genes (326):
C2CD2, MGST3, RHOB, REEP3, NCDN, COL14A1, SLC1A4, MAP3K11, RNF216, ITM2B, CDKN1A, HABP2, ATP6V0C, SPDL1, MED22, LYSMD3, UBL3, CRMP1, TYMS, FCRLA, USP16, MRPL43, F2, METTL5, TMEM259,
CRADD, SERINC5, SOD3, LIPE, CMC4, SCPEP1, DPAGT1, DEPDC1B, PUS3, CASKIN1, LANCL1, RWDD2B, TOMM40L, RAVER2, VBP1, EFNB1, CST3, NFATC2IP, UBE2NL, ZNF639, RGS14, PPP3CC, KBTBD7, PCYOX1L, RNF170,
MTDH, EML5, PLEC, CRYM, ATXN2, NMT1, CSTF2T, SRP54, ERAP2, SELENON, RPLP1, FBXL15, IFI27L2, MINDY1, POU2F1, ENTR1, SIDT2, KPNA4, POLR2J, HEMGN, AKT1, SYNGAP1, KCTD20, RBMX2, PFN2,
UQCRFS1, ATP2B1, TRAF3IP2, BCL2L2, ENO2, KAT5, ARFRP1, MSRB2, MIMS2, TLE3, TXNRD2, CHORDC1, CCT6A, ZNF48, KRT15, SON, POLR2E, EPS8L3, OSBP, PRRC2B, FRMD4A, RHBDF1, MTHFD1L, PIH1D1, RBM15,
HSP90AB1, HSPA5, MAPK1, COL1A2, IRGQ, RPN2, MACROH2A2, C1orf35, QPRT, TSC22D1, PTBP3, CRYAB, RCAN1, HNRNPD, NFATC1, WDR4, SEC61B, TGFB1I1, RAP1B, APOO, TAF1C, RLIM, CCT7, CDK10, NCAPH,
HPS3, PSAP, GPX1, GPAA1, HLA-A, ATP6V1H, EEF1AKMT2, ILF2, ABI2, TMEM43, SUPT4H1, SNX3, FERRY3, CLIC2, ATP1B3, LIN7A, CCDC134, SRSF11, CTNNAL1, FBXO38, CCN3, CDAN1, DSN1, IMPDH1, RUNDC1,
THUMPD1, ATP6V0A2, PSMB6, DNAJC15, ERI1, GOT1, RPS6KA2, ICAM2, EXOSC9, TAF5L, SRCAP, MAP4, TAF9, RPL19, TLN1, MIER2, NDUFA11, MRPL42, JADE3, MEA1, CCT4, KDM4A, PTMA, ERC1, INA,
TNKS, NECTIN3, CPE, SH3PXD2A, AEBP2, CLIC6, MED12, NELL2, WDR46, UTP18, MPHOSPH8, RAB30, LRRC59, PELI3, PXK, PGS1, APOBEC3B, TNIP2, CCDC32, PHF10, LPXN, MDH1, GLCCI1, LUC7L2, EHBP1L1,
EPHX4, STAT1, SAP30BP, RRP8, C2CD3, IRF4, ARHGAP39, WDR55, PPTC7, CTSB, TIMM9, HK2, SNCA, PTPN18, DPY19L3, ASCC3, PEX16, CDC123, ZNF629, STMN4, E2F6, VEZF1, TMEM160, HARS1, TRUB1,
WWC3, DNAJC16, MAPRE3, AIMP2, PANX1, FHL2, NSUN7, RPL17, FAHD1, VDAC3, TCP11L1, CLTB, UBE2M, PSME4, PSMA4, PNKD, POLB, TXNL4A, POLDIP3, PLOD2, GEMIN7, DDX27, TEX2, PPIA, RTL8C,
PGLS, PAICS, NCKIPSD, RPS17, MICAL1, TFAP2C, PAGR1, CNTROB, TUBAL3, BCCIP, POLD1, ACBD6, RPL30, MRPS2, CMAS, SLC25A1, CCN2, RBFA, RBM27, SURF1, KIF7, ACTR3, MRPL55, SLX9, USF1,
PDLIM7, ARHGAP17, PRPF8, CDK7, RPAP2, LSM14A, COX6B1, PPP1R12C, ALG14, SYBU, RXRA, ARMC1, SDSL, HMBOX1, SEMA3A, COXFA4, CEP85, NUP37, SNAPC2, KCTD10, PLGRKT, TEX10, LZTR1, PRKCB, CYTH2,
MCTP2, DCUN1D5, ITGA7, COMMD6, CCDC14, ZFAND2B, IKZF5, WASHC5, ELAVL4, DHX15, SMURF1, ZNF177, DNAJC12, MRPS6, SLF2, COA7, ETF1, MANEA, SCEL, PFKL, PAK2, MLF2, PAFAH2, STAT5B, GOT2,
NT5C3A

Link: https://depmap.org/portal/cell_line/PL45_PANCREAS
